# MEF2A (myocyte enhancer factor 2A)

Organism: Homo sapiens
Source: ChEA3, GTEx co-expression library
Content: the 300 genes whose expression follows the factor's most closely across GTEx samples

Co-expressed genes (300):
MBNL1, KIF13A, FOXJ2, FILIP1, SGCD, RAB21, PRKG1, SSPN, PDLIM5, PLN, NEXN, FOXN3, JAK2, SGCA, FRY, FYCO1, RAP2C-AS1, MEF2D, LRRFIP1, CAPZA2, HSPB2, BNIP2, NHLRC2, CDH13, ACOT9,
TMOD1, FHL1, MEN1, HACD1, GATD1, STK38L, CNBP, LNPEP, SLAIN2, ITGA7, WDPCP, CASQ2, ARL5A, ABCB7, NSMCE2, FTX, ZNF362, ANXA7, SYNPO, SBDS, DPH6, DMD, RHOQ, ZNF383, SCAMP4,
EOGT, PABIR1, PDCD6, LDAF1, HSPB7, TMEM170A, DYNC1LI1, TTC33, TTF1, MAP3K20, DUSP3, ANO6, AEBP2, PRKAA2, PAFAH1B3, SEC24B, PDE3A, RCAN2, GTF2F1, PPP1R3B, MAFK, LDB3, MAP3K13, HIPK3, MMGT1,
MYOM1, CHURC1, CAB39, YPEL2, RAB12, ABCB8, PIK3CA, KCTD9, CPED1, RILPL1, COPZ2, FILIP1L, NIPSNAP3B, SRSF9, TACC2, KIF3B, CALHM5, UFSP2, PPP1R12B, CDK10, NEK7, TRAF6, NUBPL, PLS3, PRKRA,
CDYL, LIMS1, STAG1, FYTTD1, PRKCSH, CHSY3, MYL12A, KPNA4, LDLRAD2, MED4, DYRK1A, ATAT1, ESYT2, MITF, PLXDC2, PYCR3, C19orf25, TMBIM6, SETD7, FBXO38, MSRB3, SRL, RDH14, YAF2, PDLIM3,
TMEM182, PIGQ, GPD1L, B3GAT3, TAF5L, PCYT1A, MBNL1-AS1, ENOX2, ATE1, HACD3, ZNF256, KCNA5, CFL2, ATF7, DNAJB6, UBR3, PPTC7, KLHL20, INTS12, SLC25A12, UEVLD, CCDC24, ANKRD54, DDX59, ALKBH8,
RBM24, RICTOR, CNPY2, NFATC1, SGCG, NDUFAF5, CUL4A, FBXO40, SATL1, CHCHD3, CDC73, CLTA, KRABD2, SYNPO2L, ERG, EEIG1, ITGB1BP2, ADPRH, PRXL2B, ZNF17, ZNF407, SMPX, OSTM1, VCL, PABPN1,
ZBTB16, CDKAL1, PHTF2, PAM, HSBP1, STYXL2, IDH3A, POLR3GL, PPP3CC, UNC45B, IQCE, PPP2R3A, SMYD1, TMEM222, ADAMTSL3, CAMK2D, CHKA, ROCK1, ASPN, GINM1, RC3H2, ZFYVE27, KLHL31, AAMDC, SLC25A4,
JPH2, SPHK2, ARL6IP5, NOTCH3, KANK1, POPDC1, UBR1, HSPB6, C1QTNF2, ZCCHC2, FKBP2, NFE2L1, COL21A1, FHIP2A, ADPRHL1, SMAD7, YAP1, LMOD2, PRXL2C, CDK5RAP3, NTF3, ZNF106, ATP2A2, TMEM38B, FAAH,
MIF4GD, SLC25A30, HRC, EPC2, STRN3, HAUS7, SPEG, EHMT2, PDE4DIP, PRKAB2, PHC3, NR3C1, ZNF649, ACTN2, CLIC5, DPM2, ALPK3, FBXO42, TMLHE, VARS2, MYOZ2, TMEM219, WBP4, SETBP1, KBTBD13,
UBXN2A, COPE, COQ4, USP28, ASB11, MFGE8, NAF1, GRK5, DOLPP1, HEY2, CSPG4, TMEM43, ABHD12, WWP1, PCDHB12, NBEAL1, DTWD2, RBM27, CLBA1, COX6A1, ZXDA, ZNF692, FAM185A, MYOM2, MAP7D3,
LINC00310, DIAPH2, MYOM3, NOX4, ATRX, CKMT2, TNS1, GPN3, F2R, ATG14, FOXC1, CEP68, MAP3K20-AS1, U2AF2, ECM2, WWC3, DENND6B, DNAL4, FOXJ3, ITGB5, ZCCHC4, GLUD1P3, PTGES3L, METTL25, ATG4B
